# positive regulation of axonogenesis

Organism: Xenopus tropicalis
Source: Gene Ontology annotations
Aspect: biological process
Evidence codes: IBA biological aspect of ancestor; IEA electronic annotation

Any process that activates or increases the frequency, rate or extent of axonogenesis.

Genes annotated directly (1):
- sema4d (semaphorin 4D): acts upstream of or within, IEA

Genes annotated directly: involved in, IBA (7):
- chodl (chondrolectin)
- plxnb1 (plexin B1)
- plxnb2 (plexin B2)
- plxnb3 (plexin B3)
- plxnc1 (plexin C1)
- plxnd1 (plexin D1)
- tiam1 (T cell lymphoma invasion and metastasis)

Further genes annotated to more specific terms (4):
dbn1, dbnl, LOC101734770, zfyve27

Identifier: GO:0050772
Synonyms: up regulation of axonogenesis; up-regulation of axonogenesis; upregulation of axonogenesis
Parent terms: is a positive regulation of cell projection organization; is a positive regulation of neurogenesis; is a regulation of axonogenesis
Regulates: positively regulates axonogenesis
Child terms with annotated genes: positive regulation of axon extension (4)
